Organism: Mus musculus
Source: Enrichr library Allen Brain Atlas
Set type: genes expressed above or below the brain average in a brain structure
Resource: http://www.brain-map.org/

Up-regulated or higher (301):
Ipo13, Osr2, Ankdd1b, Krt14, Jarid2, Eomes, Smarcad1, Slc16a8, Gstcd, C11ORF65, Ppm1j, Adamts18, Fgf8, Hmgxb4, Wiz, Ltbp2, CXORF66, Ccl11, Otop2, Zfp516, Col24a1, Gnai3, Arx, Ccnl1, Tab1,
Phf6, Lancl3, Rasa4, Cyp20a1, Kdm6a, Ppp3cc, Nphp1, Prim1, Fam20c, Lrch2, Gli3, Map3k1, Ankrd45, Kifc3, Rac2, Sema6c, Cdcp1, Adgrf4, Cdhr1, Lrrc55, Kcnb2, Ankrd23, Plscr4, Yes1, Vsig2,
Frzb, Lrp8, Tmem40, Ccl24, Zkscan5, C11ORF84, Nmb, Egf, Scn10a, Scyl2, Sp8, Lama3, Tspan4, Adamts19, Pacsin2, Pkn2, Ctdsp1, Syt10, Lgr4, Csdc2, Kank3, Pitpnm3, Wdhd1, Zfp82, C11ORF96,
Opn1mw, Bub1b, Gabrr2, Fn1, Stxbp3, Trdn, Deptor, Pcdhga9, Med11, Gng4, Cask, Ptpro, Dmrtc2, Pgap1, Hey2, Sdr42e1, Garin2, Chml, CYP2J2, ZNF688, C14ORF180, Wnt7a, Pcdh18, Sema3c, Scgn,
Rasa2, Zbtb12, Cldn5, Tnpo1, Zdhhc18, Capn6, Csn2, Mtor, Cd300a, Or10p1, Inppl1, Nrarp, Dock10, Islr, Mmp25, Itga6, Il17d, Sall1, Kctd21, Npffr2, Ankrd34c, Tbx6, Fam135a, Pcdhga10, Ccn2,
Sertad4, Xrcc3, Gpr61, Ly86, Cdkn1b, C1ORF234, Abca1, Prss36, Lix1, Fabp7, Alx3, Myorg, Otud6a, Tnfaip8, Dkk4, Chsy1, Rhobtb3, Mitf, Pcbp3, Ell3, Furin, Tmod3, Dpys, Fbxo30, Txnrd3,
Casp2, Nipbl, Art1, Lgr5, Il13ra2, CXORF23, Pax6, Chd1, Zscan12, Pbx3, Tmem229a, Zbtb7c, Hrh2, Npr1, Cimap1c, Wnt3, Sema6a, Tbx21, St6galnac3, Nudt16, Disp3, Ampd2, Dact1, Derl3, Prdm14,
C15ORF27, Ntn4, Golga4, Tspan15, Ankrd60, Cln6, Zfp711, Hoxa10, Phf2, Nlrp9b, Tjp1, Abl2, Dll1, Cacng5, Cldn7, Snx24, Rad17, Mmd2, Or10w1, Ceacam1, Cdh4, Ctbp2, Mpeg1, Fbln2, Trem2,
Syk, Trp53inp1, Pknox1, Plekha2, Cemip2, Cpa6, Chrna10, Zbtb40, Filip1l, Inhba, Ift140, Gcnt1, Slc22a3, TP53BP2, Garin5b, Dock7, Nrtn, Vipr2, Prss45, Prokr2, Tmem131l, Acvr2b, Adcy8, Cdhr5, Agbl5,
Sash1, Sox4, Il1rn, Gdpd4, Insyn2a, Fstl5, Cnpy1, Akap13, Th, Ccdc134, Il1b, Heyl, Fosb, Pde1c, Tle2, Dcx, Odam, Apold1, Raver2, Ankfn1, Slc2a4, Galnt4, Fam184a, Lhfpl3, Tbx2,
Pcdhb5, Gjd2, Ablim3, Alk, Tmem168, Abcd3, Dlx6, Lrp4, Ube2e3, Cdkn1a, Ppfibp1, Syt6, Lgr6, Uba7, Eya3, Adamts5, Sebox, Omp, Kitl, Hycc1, Fcrla, Sntg2, Sack1b, Ano4, SLCO1B3,
Rgr, Klhl5, Bard1, Ahrr, Bace2, Nav1, Rnf183, Cpne4, Cand2, Vwa1, Dennd2b, Hspb3, Mrgprg, Itgam, Sall3, Vamp7, Decr1, Zfp202, Gpsm1, Dlx2, Ccr3, Lrrc1, Ccr4, Patl1, Lonrf3,
Plxna3

Down-regulated or lower (300):
Magee1, Nefl, Flot2, Slc30a9, Six3, Cmtm4, Trim3, Med12l, Rps16, Haghl, Rpl6, Ecel1, KIAA0930, Stat5a, Fbxo10, Gnpat, Csrp1, Oprl1, Nae1, Ankrd24, Htr1b, Kidins220, Usp14, H2az1, Mpnd,
Sgk1, Rph3a, Ssr1, Ephb6, Kazn, Cyfip2, Sst, Tpt1, Nudt11, Smarca2, Pafah1b1, ZNF358, Zdhhc20, Gnas, Acot13, Rab9b, Cpeb2, Hspe1, Suclg1, FAM127C, Wnt9a, Ptges3, Tro, Cops6, Itfg1,
Map4k2, Snx3, Nop56, Slc25a33, Hmx3, Sart3, Fam135b, Arhgef15, Ndn, Cox7a2l, Tafa5, Chga, Rnf130, Hpca, Rpl24, Arrdc3, Bin1, Sucla2, Sez6l2, Ncaph2, Pdcl3, Pgm2l1, Eml2, Ap2m1, Ssbp3,
Ola1, Dnaja2, Isca1, Ephb2, Mcam, Rps8, Ece2, Ptprcap, Rpl27a, Gps1, Timm8b, Rps7, Atmin, Cacna2d3, Ndufv2, Klc2, Adam15, Gng11, Chrna4, Gas1, ZNF483, Tcea2, Etfa, Mcrip2, Rragb,
Uchl1, Endod1, Ranbp1, Actr3, Donson, Aurka, Mib2, Flywch2, Terf2ip, Rpl19, Rps11, Mfsd6, Agrn, Gpr37, Tor1aip2, Sin3b, RPS4Y1, Pex5l, Alcam, Sema4f, Scn4b, Nckipsd, Eif3g, Hsph1, Abhd14b,
Ids, Rnf112, Spock1, Lonp2, Mycbp2, Stmn4, Eif2b1, Cer1, Frmd5, Mapk8ip1, Kif5c, Nckap1, Nsg1, Adam23, Skp1, Dip2a, Rbms3, Poglut1, Kifc2, Slit2, Tm2d3, Pcsk1n, Ndufa6, LOC100129361, Tppp3,
Sumo1, Enpp5, Dop1b, Olfm2, Pglyrp1, Ankrd13d, Nit2, Ndufa12, Eef2, Psma6, Anln, Esd, Aff3, Syngr2, Tomm34, Tspan6, Htr2c, Dync1li2, Rps23, Kndc1, Adprh, Rab6b, Vdac3, Chid1, Guk1,
Spryd3, Mrps31, Apbb1, Idh3b, Rpl26, Hoxd9, Ubr4, Ccdc136, Tnfrsf21, Gas6, Rps6, G3bp2, Sult4a1, Dusp26, Nipa1, Stmn3, Dctn2, Omg, P4hb, Megf8, Slc72a1, Mmaa, Gabbr2, Klhdc10, Hspd1,
Fzr1, Abca2, Ndufb8, Leprotl1, Grin3a, Uhmk1, Actr10, Hspb7, Lag3, Bend6, St8sia3, Rps24, Sgtb, Mapk9, Rpl10, Apbb1ip, Clcn6, Npas1, Gng3, Slc35h1, Fam98c, Maea, Sfn, Slc24a2, Gsk3b,
Picalm, Iqsec1, Adgrl2, Epha8, Akr7a5, Rab24, Flnb, Nap1l2, Klf7, E2f6, Psmb1, Atp5if1, Syngr3, Nmnat2, Specc1, Ttyh2, Dbnl, Zdbf2, Ptpn5, Ran, Cd99l2, Abca3, Dvl1, Calb1, Resp18,
Psmb7, Vti1b, Cnr1, Cdh7, Herc2, Brd9, Lmtk3, Armc9, Atp8a2, Ndufs8, Septin10, Slc24a3, Syt2, Acsl1, Atg4b, Hspbp1, Ywhab, P4htm, Ubfd1, Stim1, Kif1a, Npdc1, Tprg1l, Reep5, Slc25a11,
Ssh3, Slc9a6, Tagln3, Gmfb, Acta1, Rela, Bcap31, Trim32, Hgsnat, Ogfod1, Msl1, Hspa4l, Phyhip, Idh3g, Rabac1, Tmeff1, Stoml2, Kif22, Snap47, Usp33, Kcnab1, Eif4g3, Mrpl35, Edf1, Ik

Set: mantle zone of OB
